Organism: Homo sapiens
Source: Harmonizome dataset GeneSigDB Published Gene Signatures
Set type: PubMedID
Association: gene-PubMedID associations by PubMedID of publication reporting gene signature
Measurement: association by data aggregation

Genes (16):
- MAPRE2 (microtubule associated protein RP/EB family member 2)
- ATXN2L (ataxin 2 like)
- CSRP2 (cysteine and glycine rich protein 2)
- ADORA2B (adenosine A2b receptor)
- PRNP (prion protein (Kanno blood group))
- CELA3A (chymotrypsin like elastase 3A)
- DENND2B (DENN domain containing 2B)
- MSLN (mesothelin)
- RAPGEF3 (Rap guanine nucleotide exchange factor 3)
- ATP1B1 (ATPase Na+/K+ transporting subunit beta 1)
- HOXB7 (homeobox B7)
- MARCKS (myristoylated alanine rich protein kinase C substrate)
- PLN (phospholamban)
- BST2 (bone marrow stromal cell antigen 2)
- MNX1 (motor neuron and pancreas homeobox 1)
- ITPR3 (inositol 1,4,5-trisphosphate receptor type 3)

Gene list: 16421595-Table3
Study: PMID:16421595
Link: http://genesigdb.org/genesigdb/signaturedetail.jsp?signatureId=16421595-Table3
